Organism: Homo sapiens
Source: miEAA, miRPathDB GO Cellular component mature

microRNAs (1):
- hsa-miR-1296-5p

microRNA set: VCP-NPL4-UFD1 AAA ATPase complex
